# 3 methylglutaconic aciduria type IV

Organism: Homo sapiens
Source: Enrichr library Rare Diseases AutoRIF ARCHS4 Predictions
Set type: genes associated with a disease
Resource: https://amp.pharm.mssm.edu/geneshot/

Genes (200):
TCAP, LDB3, USP13, SLC25A12, NRAP, ASB10, HSPB8, CFL2, JPH1, NT5C1A, CLIC5, AMPD1, PPP1R12B, MYOZ2, SHISA4, TNNT3, SCN4A, PGM1, VGLL2, RBM24, TCEA3, MYBPC1, CLCN1, FBP2, ACOT11,
STYXL2, PDLIM5, MYL11, FHL3, MYBPC2, APOBEC2, LMOD3, CH17-472G23.4, XIRP2, SVIL, COX6A2, YIPF7, PDLIM3, UNC45B, MYLK2, PTP4A3, MYOZ3, TRIM72, KLHL41, PPP1R27, AGL, MLIP, PRKAA2, CA3, MYLK3,
PYGM, ACTN2, PRKAG3, ACTA1, DUSP13B, PPP1R3A, TTN, TNNT1, CSRP3, NOS1, KLHL33, SLN, XIRP1, PERM1, SRPK3, ASB14, PFKFB1, LMOD2, MYOZ1, NMRK2, ATP2A1, CACNA1S, SLC25A4, ART1, ACTN3,
SGCA, MSS51, SNTA1, MYH2, COQ8A, NDUFS1, SYNPO, UCP3, HRC, MYADML2, MYOM1, ABRA, PPDPFL, CORO6, KLHL31, TNNI2, TACC2, RPL7P3, LRRC14B, PROB1, CALML6, SEMA6C, CAND2, KLHL30, HJV,
CASQ1, MYPN, DUSP29, PLN, TECRL, FBXO40, DHRS7C, TXLNB, FITM1, NEB, ASB2, MB, SMYD1, ENO3, DCAF6, KLHL40, ANKRD23, PGAM2, CKMT2, AC013461.1, MYH7B, JPH2, KLHL34, PPP1R3C, GPD1L,
RP11-766F14.2, ANKRD2, CACNG1, ASB15, SRL, TNNC2, CTNNA3, SMTNL2, MYL1, SLC36A2, MYO18B, FABP3, HSPB7, TRDN, PHKA1, FHL1, MYF6, MYH7, LRRC2, TNNC1, ADSS1, SYNM, SMTNL1, KLHL38, RP11-451G4.2,
FYCO1, AGBL1, SH3BGR, STAC3, DMD, MYH1, OBSCN, TMEM38A, DES, TMOD4, MYOM2, SPEG, PEBP4, CASQ2, RILPL1, FILIP1, ASB11, TMEM52, KBTBD12, CMYA5, LRRC39, PFKM, C10orf71, ALPK3, TRIM54,
PLPP7, TNNI1, CAP2, PDE4DIP, ZYG11B, NPY6RP, PPP2R3A, CAVIN4, MYOM3, SGCG, RPL3L, SMCO1, SMPX, CKM, KCNJ12, ADPRHL1, TRIM63, FSD2, HHATL, ART3, TMEM182, MYL3, SYPL2, SYNPO2L, MYOT
